Pathway: mTOR signaling pathway
Species: Mus musculus
Database: NCI-Nature Pathway Interaction Database, Enrichment Map gene sets
Note: members projected from human orthologs

Genes (61):
Akt1, Akt1s1, Atg13, Braf, Btrc, Ccne1, Cdk2, Clip1, Ddit4, Deptor, Eef2, Eef2k, Eif4a1, Eif4b, Eif4e, Eif4ebp1, Fbxw11, Hras, Ikbkb, Irs1, Kras, Map2k1, Map2k2, Mapk1, Mapk3,
Mapkap1, Mlst8, Mtor, Nras, Pdcd4, Pdpk1, Pld1, Pld2, Pml, Poldip3, Ppargc1a, Prkca, Prr5, Raf1, Rb1cc1, Rictor, Rps6ka1, Rptor, Rraga, Rragb, Rragc, Rragd, Rrn3, Sfn, Sgk1,
Srebf1, Tsc1, Tsc2, Ulk1, Ulk2, Ywhab, Ywhae, Ywhag, Ywhah, Ywhaz, Yy1
